# TG(20:3n6/14:1(9Z)/20:4(8Z,11Z,14Z,17Z))

Organism: Homo sapiens
Source: Harmonizome dataset HMDB Metabolites of Enzymes
Set type: metabolite
Association: protein-metabolite associations by manual literature curation
Measurement: association by literature curation

Genes (34):
LIPF, LPL, DGAT2, APOE, PNLIPRP1, LIPA, LIPG, CEL, PNLIP, APOA5, PNPLA4, P4HB, APOB, MTTP, CPT1B, MOGAT2, APOC3, CETP, MOGAT3, CPT2, LIPE, CPT1A, PNLIPRP2, PLB1, MGLL,
LIPC, APOA4, PNPLA3, CD36, CES1, DGAT1, APOA1, SLC27A1, MOGAT1

Link: http://www.hmdb.ca/metabolites/HMDB53744
